Organism: Mus musculus
Source: Enrichr library Allen Brain Atlas
Set type: genes expressed above or below the brain average in a brain structure
Resource: http://www.brain-map.org/

Up-regulated or higher (301):
C9ORF9, Banf2, Ptchd3, Mad2l1, Izumo1, C1ORF106, Ciita, Chchd4, Plpp7, Gpr55, Nlrp9b, Pikfyve, Mlycd, Col1a2, Vamp5, Slc25a41, Chlsn, Clec1a, Omp, Gys2, Ugt2a1, Tex11, Cop1, Cxcl5, Cst7,
Slc7a11, H2az2, Dydc1, Zfp467, Pdcd1lg2, Ms4a3, Rxfp1, Fam174a, Iqcf5, Spdef, Zfp689, Colec12, Fam151b, Rbpms, Loxl2, C1qb, Cd69, Fcgr2b, Tst, Unc45b, Rnase11, C19ORF18, Slc5a8, Myf5, Pigl,
Slc6a20b, Lyz1, Or4n5, Ovch2, Ghrh, Ttll10, Papln, Krtap15-1, Gc, Gmpr, Smc2, Or9a2, Myl9, Cnmd, Pkhd1, Ms4a8a, Il13ra2, Ggn, Rhbg, Or56a4, Tmem54, Ephx3, Ccdc17, Id3, Cdh1,
Aloxe3, Kremen2, Zbtb10, Mmp14, Mall, Glis3, Selenbp1, Rwdd3, Lpxn, Dnajc5g, Slc14a2, Mustn1, Rsad2, Gpc4, Tacr2, Lgals4, Slc5a12, Tdo2, Nfkb2, Tmem200a, Slc13a2, Cyp7b1, Mtfr1, Kiss1, Slc24a1,
Fzd6, OR1I1, Ccr2, Aldh1a1, Nid1, Zfpm2, Adra2b, Actn2, SAA2-SAA4, Fam169a, Rpl27, CXORF23, Tph1, Ahnak, Slc22a6, Wfdc8, Lgi4, Atf7, Clec4a2, Tanc1, VN1R4, Igfals, Or52b2, Mcm6, Mad1l1,
Nr3c2, Heca, Nsun7, Nrk, Cdh19, Kcnh8, Iqgap1, Slc38a5, Mrc1, Gdf15, Hpf1, Nr0b1, Sox14, Klrg2, Mzt1, Cabyr, Slc25a29, Inhbe, Lrrc69, Cacna2d4, Haus6, Epha7, Pygl, Odam, Dpy19l2,
Kntc1, Myoc, Agmo, Csrp2, Riiad1, Slc25a43, Prdm5, Id1, Rnase9, Unc13d, Ramp1, Lct, Cecr2, Gjb6, Srd5a1, Tmc7, Colec10, Slc67a1, Tgfb1, C9ORF40, Ifitm3, Prox1, Slc17a4, Osr2, Ubqln2,
ZNF726, C2cd4c, Gfap, Hunk, Zfp37, Abcc4, Gpr161, Zhx1, ZNF558, St18, Foxr1, OR3A3, Mfsd1, Kif6, CYP4F22, Pde6c, Vwf, Acvrl1, Wdr17, Taf12, Tlr3, Rsbn1l, Tfcp2l1, Mycbp, Tmtc4,
C3ar1, Mpl, Dennd4c, Rasl10a, Fyco1, Tpd52l1, Slc6a12, Serpinb12, Fcrl1, Drd3, Nlrc5, Ccl25, Pax3, Prss45, Abcb10, Cdh5, Tmprss7, Osmr, Zkscan17, Ccin, Or13j1, Fcgrt, Elmo3, Msr1, Slc26a1,
Rsph14, Tmem160, C2ORF61, Slc10a2, Rfx6, Taar5, Rln3, Rhcg, Fn1, Cd300lf, Efemp1, Dsp, Atxn1, Neurod4, Spopl, Hgd, Art5, Ntsr2, Cidea, Nek8, Clec10a, Reg4, Rras2, Slc6a18, Gnat2,
Stab1, Col8a1, Oplah, Palld, Gpr141, CXORF66, Nudt13, Prps1l1, Anxa10, Gpr179, Rnf111, Tbx22, Polg2, Trim55, Rbm6, CCDC169-SOHLH2, Rbp3, Lman1l, Sla2, Tbc1d21, Uaca, Gabrr1, Atp5mc1, Irag1, Lrrc18,
Ffar3, Cdk15, Slc6a13, Myom1, Icam1, Gdf5, Adap2, OR8H1, Gpr82, Lcn2, Or6n1, Tlcd2, Adh4, Trim21, Wwtr1, Itga1, Nr0b2, Tnfrsf14, Col1a1, Dsg4, ZNF226, C3ORF30, Mrgprd, DEFB116, Amhr2,
Slc2a2

Down-regulated or lower (300):
Abcd4 Abhd2 Abraxas2 Acads Actn4 Adm Adrm1 Akap6 Aldh1l2 Alpk2 Apbb2 Apom Appbp2 Arf6 Arhgdia Arhgdig Arhgef12 Arl5a Art3 Ascc2 Rad54l Aurkb B3gnt8 Bace2 Bag2
Bahcc1 Bbox1 Bcl7c Bid Birc2 C16ORF92 C17ORF70 C17ORF80 C19ORF47 C1ORF116 C20ORF194 C4ORF50 Cables1 Cacna1b Cacng4 Cacng5 Capn5 Capza1 Caskin1 Ccdc137 Cd1d1 Cd8b1 Cda Cdc34 Cdca7
Cfap263 Cfap68 Chst10 Clcn6 Cltb Cnot1 Cnr2 Col24a1 Col2a1 Comtd1 Coq8b Coro2a Cpne2 Cpsf3 Csdc2 Cxcl16 D2hgdh Dad1 Dbnl Deptor Dhcr7 Dlk1 Dlx1 Crp Dnaja4
Dnajb4 Dscam Ece1 Efna5 Ehd2 Eif4a3 Eif6 Endou Enox2 Ensa Entpd1 Epm2a Evi2b Fabp5 Fads3 Fam149b Fam162a Fam199x Fam20c Fbf1 Fbp2 Fbxo10 Fdft1 Fdps Fgl1
Foxd3 Frmpd1 Galnt4 Gask1a Gfi1b Glg1 Gls Gng11 Gnmt Grin3b Gtf2h2 Gsr Hacd1 Haus8 Ppox Hdac6 Hlcs Hmx3 Hpcal1 Hrh4 Ikbkb Ikzf3 Il22ra1 Il2rb Impa2
Insig1 Ipo13 Isg15 Itga3 Itgb1bp1 Jam2 Jaml Kcnk13 Kcnv2 Kdg4 Kif3a Krtcap2 L1cam L2hgdh Lcmt1 Ldhd Leo1 Lgals8 Lias Lig1 Lmx1b Map3k11 Marco Mcrs1 Med4
Mep1a Mesd Mest Mfap3l Mlf1 Mlxipl Mmp15 Mgat2 Mrpl32 Mrps12 Mrps18b Mrps23 Mrps28 MS4A6A Msln Pip Muc13 Mvd Myh14 Napepld Nat10 Ncapg Ndufaf1 Negr1 Nfil3
Nfkbie Nit2 Nol12 Nol3 Nr2f6 Nsdhl Nsun5 Nuak1 Nucb1 Nudt21 Nudt6 Nxph4 Oaz2 Odf2l Os9 Osgin1 Otol1 Paics Panx1 Pcdh17 Pcmtd1 Pctp Pcyt1b Pdgfa Peli3
Pex5 Pfkfb3 Plbd1 Pnpla2 Pnpo Polr3c Ppcs Ppp1r3g Prkcsh Psmb6 Psmd12 Ptgr2 Rab3b Rabl2 Radil Rhebl1 Riox2 Rnf115 Rnf222 Rnpepl1 Rps12 Rps13 Rtl5 Saa1 Sack1h
Sbsn Sc5d Scn4a Scpep1 Scrib Scrn1 Sdf2 Sema3a Sesn3 Sf3a1 Sfrp2 Sgsm3 Sh3bgrl3 Sh3bp5l Slamf7 Slbp Slc26a8 Slc33a1 Slc41a3 Slc44a2 Slc5a1 Slco1c1 Slco5a1 Smg1 Snrnp27
Snx8 Spryd4 Srbd1 Ssr4 Stn1 Stx17 Syt4 Sytl5 Tbrg4 Tbxas1 Terf1 Tfcp2 Tfpt Thoc3 Timm50 Tipin Tmcc2 Tmem184b Tmem218 Tmem35a Tmlhe Lcp1 Tpbg Trappc2l Trim24
Trim27 Ttll12 Txn1 Ube2a Ube2f Ubl4a Ubl5 Upp2 Uso1 Usp16 Usp20 Usp32 Vat1 Vkorc1l1 Vps37a Vps72 Wdr18 Wnt4 Yap1 Ybx2 Yeats2 Zfp410 Zfp503 Zfp608 Zfp750

Gene set: superficial stratum of TG
